# tRNA guanylyltransferase activity

Organism: Dictyostelium discoideum
Source: Gene Ontology annotations
Aspect: molecular function
Evidence codes: IBA biological aspect of ancestor; IDA direct assay; IEA electronic annotation; IGI genetic interaction; IMP mutant phenotype; ISS sequence or structural similarity

Catalysis of the posttranscriptional addition of a guanyl residue to the 5' end of a tRNA molecule; observed for His tRNAs.

Genes annotated directly (4):
- DDB_G0279743 (hypothetical protein): enables, IEA; IBA
- DDB_G0275625 (hypothetical protein): enables, IEA; IBA
- thg1 (tRNA-histidine guanylyltransferase 1): enables, IDA PMID:21307182; IGI with UniProtKB:P53215 PMID:21307182; IMP PMID:27484477; IEA; 2 more
- DDB_G0289191 (hypothetical protein): enables, IEA; IBA

Identifier: GO:0008193
Parent terms: is a RNA guanylyltransferase activity; is a catalytic activity, acting on a tRNA
